# Ethanol

Organism: Mus musculus
Source: miEAA, SM2miR mature

microRNAs (20):
mmu-miR-30e-5p mmu-miR-29a-3p mmu-miR-10a-5p mmu-miR-200a-3p mmu-miR-362-5p mmu-miR-339-5p mmu-miR-181a-5p mmu-miR-29b-3p mmu-miR-34a-5p mmu-miR-465b-5p mmu-miR-133a-3p mmu-miR-296-5p mmu-miR-10b-5p mmu-miR-496a-3p mmu-miR-9-5p mmu-miR-154-5p mmu-miR-145a-5p mmu-miR-152-3p mmu-miR-29c-3p mmu-miR-30a-3p
